microRNA set: ZMIZ1
Species: Homo sapiens
Database: miEAA, NPInter mature

microRNAs (31):
- hsa-miR-1180-3p
- hsa-miR-1262
- hsa-miR-1266-5p
- hsa-miR-127-3p
- hsa-miR-128-3p
- hsa-miR-1286
- hsa-miR-144-3p
- hsa-miR-24-1-5p
- hsa-miR-24-2-5p
- hsa-miR-300
- hsa-miR-31-3p
- hsa-miR-3150a-3p
- hsa-miR-3160-3p
- hsa-miR-33b-3p
- hsa-miR-363-3p
- hsa-miR-409-3p
- hsa-miR-4327
- hsa-miR-433-3p
- hsa-miR-450a-5p
- hsa-miR-515-3p
- hsa-miR-519e-3p
- hsa-miR-520d-3p
- hsa-miR-520f-3p
- hsa-miR-524-3p
- hsa-miR-542-3p
- hsa-miR-548l
- hsa-miR-552-3p
- hsa-miR-587
- hsa-miR-589-3p
- hsa-miR-592
- hsa-miR-939-5p
